Transcription factor: capg-1 (Condensin complex subunit capg-1)
Species: Caenorhabditis elegans
Database: TransmiR v3, ChIP-seq

Level 1: binding at a predicted promoter (29):
cel-mir-799, cel-mir-82, cel-mir-1829a, cel-mir-4810b, cel-mir-4810a, cel-mir-2221, cel-mir-230, cel-mir-4921, cel-mir-75, cel-mir-2220, cel-mir-1018, cel-mir-47, cel-mir-52, cel-mir-239a, cel-mir-2212, cel-mir-51, cel-mir-4809, cel-mir-800, cel-mir-62, cel-mir-4923b, cel-mir-4923a, cel-mir-4925, cel-mir-1819, cel-mir-58a, cel-mir-4807,
cel-mir-4808, cel-mir-248, cel-mir-249, cel-mir-254

Level 2: binding at a promoter supported by high-throughput data (9):
cel-let-7, cel-mir-2215, cel-mir-392, cel-mir-49, cel-mir-54, cel-mir-55, cel-mir-56, cel-mir-73, cel-mir-74
